# tRNA (m2G10) methyltransferase complex

Organism: Macaca mulatta
Source: Gene Ontology annotations
Aspect: cellular component
Evidence codes: IBA biological aspect of ancestor; IEA electronic annotation

A protein complex required for the methylation of the guanosine nucleotide at position 10 (m2G10) in tRNA. In S. cerevisiae, this complex consists of at least two subunits, Trm11p and Trm112p.

Genes annotated directly (2):
- TRMT11 (tRNA methyltransferase 11 homolog): part of, IEA
- TRMT112 (tRNA methyltransferase activator subunit 11-2): part of, IBA

Identifier: GO:0043528
Parent terms: is a tRNA methyltransferase complex
